Organism: Homo sapiens
Source: Enrichr library Rummagene kinases
Set type: gene sets mined from supplementary tables of open-access papers
Resource: https://rummagene.com/

Genes (72):
- CDC73 (cell division cycle 73)
- C1R (complement C1r)
- CABIN1 (calcineurin binding protein 1)
- PIK3C2A (phosphatidylinositol-4-phosphate 3-kinase catalytic subunit type 2 alpha)
- NOS2 (nitric oxide synthase 2)
- C1S (complement C1s)
- NFKB2 (nuclear factor kappa B subunit 2)
- PIK3CG (phosphatidylinositol-4,5-bisphosphate 3-kinase catalytic subunit gamma)
- PDK2 (pyruvate dehydrogenase kinase 2)
- CD44 (CD44 molecule (IN blood group))
- BRIP1 (BRCA1 interacting DNA helicase 1)
- BMPR1A (bone morphogenetic protein receptor type 1A)
- BRCA2 (BRCA2 DNA repair associated)
- BIRC6 (baculoviral IAP repeat containing 6)
- BTK (Bruton tyrosine kinase)
- NR0B1 (nuclear receptor subfamily 0 group B member 1)
- CDKN1B (cyclin dependent kinase inhibitor 1B)
- PALB2 (partner and localizer of BRCA2)
- CDK8 (cyclin dependent kinase 8)
- CASP3 (caspase 3)
- NTRK2 (neurotrophic receptor tyrosine kinase 2)
- PDK1 (pyruvate dehydrogenase kinase 1)
- BRAF (B-Raf proto-oncogene, serine/threonine kinase)
- PDGFRA (platelet derived growth factor receptor alpha)
- CFLAR (CASP8 and FADD like apoptosis regulator)
- NPM1 (nucleophosmin 1)
- CDKN1A (cyclin dependent kinase inhibitor 1A)
- CBL (Cbl proto-oncogene)
- BCL2 (BCL2 apoptosis regulator)
- CCR4 (C-C motif chemokine receptor 4)
- CAD (carbamoyl-phosphate synthetase 2, aspartate transcarbamylase, and dihydroorotase)
- CCNE1 (cyclin E1)
- NTRK3 (neurotrophic receptor tyrosine kinase 3)
- PIK3C3 (phosphatidylinositol 3-kinase catalytic subunit type 3)
- NRAS (NRAS proto-oncogene, GTPase)
- CHEK2 (checkpoint kinase 2)
- CDKN2A (cyclin dependent kinase inhibitor 2A)
- BRCA1 (BRCA1 DNA repair associated)
- CDK2 (cyclin dependent kinase 2)
- CA6 (carbonic anhydrase 6)
- PGGT1B (protein geranylgeranyltransferase type I subunit beta)
- CDK6 (cyclin dependent kinase 6)
- BLM (BLM RecQ like helicase)
- PDGFRB (platelet derived growth factor receptor beta)
- PIK3CD (phosphatidylinositol-4,5-bisphosphate 3-kinase catalytic subunit delta)
- NTRK1 (neurotrophic receptor tyrosine kinase 1)
- BIRC7 (baculoviral IAP repeat containing 7)
- PIK3C2G (phosphatidylinositol-4-phosphate 3-kinase catalytic subunit type 2 gamma)
- P2RY2 (purinergic receptor P2Y2)
- CDK5 (cyclin dependent kinase 5)
- CDH1 (cadherin 1)
- PDE5A (phosphodiesterase 5A)
- NR3C1 (nuclear receptor subfamily 3 group C member 1)
- CHEK1 (checkpoint kinase 1)
- BIRC2 (baculoviral IAP repeat containing 2)
- CDK4 (cyclin dependent kinase 4)
- PIK3CB (phosphatidylinositol-4,5-bisphosphate 3-kinase catalytic subunit beta)
- BCR (BCR activator of RhoGEF and GTPase)
- NOTCH1 (notch receptor 1)
- NRG1 (neuregulin 1)
- BAP1 (BRCA1 associated deubiquitinase 1)
- PARP1 (poly(ADP-ribose) polymerase 1)
- PAX5 (paired box 5)
- PGR (progesterone receptor)
- PARP2 (poly(ADP-ribose) polymerase 2)
- PIK3C2B (phosphatidylinositol-4-phosphate 3-kinase catalytic subunit type 2 beta)
- PIK3R1 (phosphoinositide-3-kinase regulatory subunit 1)
- PIK3CA (phosphatidylinositol-4,5-bisphosphate 3-kinase catalytic subunit alpha)
- CDKN2C (cyclin dependent kinase inhibitor 2C)
- PDK3 (pyruvate dehydrogenase kinase 3)
- BIRC3 (baculoviral IAP repeat containing 3)
- PDK4 (pyruvate dehydrogenase kinase 4)

Set: PMC8340855-Table 1.doc-0-AXL AXL
Study: PMC8340855
